Organism: Homo sapiens
Source: Harmonizome dataset DisGeNET Gene-Disease Associations
Set type: disease
Association: gene-disease associations curated from genetic association studies
Measurement: genetic association by data aggregation from genome-wide association and other genetic association studies

Genes (8):
- AGER (advanced glycosylation end-product specific receptor)
- CAV1 (caveolin 1)
- CTNNB1 (catenin beta 1)
- HMGB1 (high mobility group box 1)
- MOK (MOK protein kinase)
- STAT5A (signal transducer and activator of transcription 5A)
- STAT5B (signal transducer and activator of transcription 5B)
- TSLP (thymic stromal lymphopoietin)

Gene list: Chemical-Induced Asthma
Link: https://www.disgenet.org/browser/0/1/0/C0684913
